Organism: Homo sapiens
Source: Gene Ontology annotations
Aspect: biological process
Evidence codes: IEA electronic annotation; IMP mutant phenotype

Genes annotated directly (2):
- NR5A1 (nuclear receptor subfamily 5 group A member 1): involved in, IEA
- TCF12 (transcription factor 12): involved in, IMP PMID:32620954

Further genes annotated to more specific terms (5):
CRHBP GNRHR GNRHR2 GPR173 MGARP

GO term: response to gonadotropin-releasing hormone
Any process that results in a change in state or activity of a cell or an organism (in terms of movement, secretion, enzyme production, gene expression, etc.) as a result of a gonadotropin-releasing hormone stimulus. Gonadotropin-releasing hormone (GnRH) is a peptide hormone responsible for the release of follicle-stimulating hormone (FSH) and luteinizing hormone (LH) from the anterior pituitary. GnRH is synthesized and released by the hypothalamus.
Identifier: GO:0097210
Synonyms: response to GnRH
Parent terms: is a response to peptide hormone
Child terms with annotated genes: cellular response to gonadotropin-releasing hormone (5)
